Organism: Candida dubliniensis CD36
Source: Gene Ontology annotations
Aspect: biological process
Evidence codes: IEA electronic annotation

Genes annotated directly (3):
- ERG1 (squalene monooxygenase): acts upstream of or within, IEA
- ERG24 (delta(14)-sterol reductase): acts upstream of or within, IEA
- ERG4 (delta(24(24(1)))-sterol reductase): acts upstream of or within, IEA

Further genes annotated to more specific terms (1):
DAP1

GO term: sterol biosynthetic process
The chemical reactions and pathways resulting in the formation of sterols, steroids with one or more hydroxyl groups and a hydrocarbon side-chain in the molecule.
Identifier: GO:0016126
Synonyms: sterol anabolism; sterol biosynthesis; sterol formation; sterol synthesis
Parent terms: is a steroid biosynthetic process; is a sterol metabolic process
Child terms with annotated genes: ergosterol biosynthetic process (1)
